# uveitis

Organism: Rattus norvegicus
Source: Rat Genome Database disease ontology annotations
Evidence codes: IDA direct assay; IEP expression pattern; IMP mutant phenotype; ISO sequence orthology

An uveal disease is characterized by inflammation of any of the layers of the uvea of the eye, which includes the iris, ciliary body, and choroid.

Genes annotated directly (64):
- Ace (angiotensin I converting enzyme): ISO PMID:229083
- Alb (albumin): ISO from CTD PMID:1556257
- Anxa1 (annexin A1): IEP PMID:21633711; ISO PMID:23645879 | treatment, IDA PMID:23645879
- Aoc3 (amine oxidase, copper containing 3): IMP PMID:18032635
- Aqp1 (aquaporin 1): IEP PMID:20383338
- Aqp4 (aquaporin 4): IEP PMID:20383338; IEP PMID:21724913
- Arg1 (arginase 1): IEP PMID:12470967
- Ass1 (argininosuccinate synthase 1): IEP PMID:12470967
- Calb2 (calbindin 2): ISO from CTD PMID:19578012
- Ccl2 (C-C motif chemokine ligand 2): IEP PMID:16698015; ISO PMID:17591667
- Ccl5 (C-C motif chemokine ligand 5): IEP PMID:19104678
- Ccr5 (C-C motif chemokine receptor 5): IEP PMID:19104678
- Cd163 (CD163 molecule): IEP PMID:19347047
- Col5a2 (collagen type V alpha 2 chain): ISO from ClinVar PMID:25741868
- Cryaa (crystallin, alpha A): ISO from CTD PMID:19578012
- Crybb2 (crystallin, beta B2): ISO from CTD PMID:19578012
- Cx3cl1 (C-X3-C motif chemokine ligand 1): IEP PMID:19648777
- Cx3cr1 (C-X3-C motif chemokine receptor 1): IEP PMID:19648777
- Cxcl10 (C-X-C motif chemokine ligand 10): IEP PMID:16505038
- Dnm1 (dynamin 1): ISO from ClinVar PMID:25741868
- Gc (vitamin D binding protein): susceptibility, ISO PMID:21844150
- Hmgcr (3-hydroxy-3-methylglutaryl-CoA reductase): ISO PMID:15699169
- Hspa1l (heat shock protein family A (Hsp70) member 1 like): ISO PMID:17591867
- Hspa9 (heat shock protein family A (Hsp70) member 9): ISO from CTD PMID:21850155
- Icam1 (intercellular adhesion molecule 1): ISO PMID:9640197 | treatment, IDA PMID:7641842
- Icos (inducible T-cell co-stimulator): IEP PMID:16601981
- Ifng (interferon gamma): ISO PMID:10865312; ISO PMID:15875359; ISO PMID:29534057 | treatment, ISO PMID:15875359
- Ifngr1 (interferon gamma receptor 1): ISO PMID:29534057
- Il10 (interleukin 10): ISO PMID:10865312; ISO PMID:20335604
- Il13 (interleukin 13): ISO PMID:17392164 | treatment, ISO PMID:11481267
- Il17a (interleukin 17A): IMP PMID:19373578; ISO PMID:23101722
- Il18 (interleukin 18): treatment, IEP PMID:22562515
- Il1a (interleukin 1 alpha): IEP PMID:8125721
- Il1b (interleukin 1 beta): IEP PMID:8125721; ISO PMID:1318867
- Il2 (interleukin 2): ISO PMID:10865312
- Il21r (interleukin 21 receptor): ISO PMID:20057909; ISO PMID:21593413
- Il23r (interleukin 23 receptor): susceptibility, ISO PMID:21846945
- Il6 (interleukin 6): IEP PMID:1544781; ISO PMID:10420202; ISO PMID:15209464; 1 more
- Il6r (interleukin 6 receptor): ISO PMID:10420202
- Kcnj10 (potassium inwardly-rectifying channel, subfamily J, member 10): IEP PMID:17356517
- Lcn2 (lipocalin 2): IEP PMID:29590655
- Nod2 (nucleotide-binding oligomerization domain containing 2): ISO PMID:21296813
- Nos2 (nitric oxide synthase 2): ISO PMID:21911582
- Nr3c1 (nuclear receptor subfamily 3, group C, member 1): IEP PMID:21724913; IEP PMID:23152847
- Rbp3 (retinol binding protein 3): ISO from CTD PMID:21850155
- Rela (RELA proto-oncogene, NF-kB subunit): IEP PMID:18087711
- RT1-Ba (RT1 class II, locus Ba): IMP PMID:16723470
- RT1-Bb (RT1 class II, locus Bb): IMP PMID:16723470
- RT1-CE13 (RT1 class I, locus CE13): ISO PMID:12198697 | onset, ISO PMID:23831258 | treatment, ISO PMID:9232451
- RT1-CE16 (RT1 class I, locus CE16): susceptibility, ISO PMID:20868569
- RT1-Db1 (RT1 class II, locus Db1): susceptibility, ISO PMID:12198697; ISO PMID:16495319
- Sag (S-antigen visual arrestin): ISO from CTD PMID:8407215
- Serpina3n (serpin family A member 3N): IEP PMID:11581179
- Serpinf1 (serpin family F member 1): ISO PMID:16973658; ISO from CTD PMID:19553628 | treatment, ISO PMID:19553628
- Setd5 (SET domain containing 5): ISO from ClinVar PMID:25741868
- Sncb (synuclein, beta): IDA PMID:12496452
- Sod2 (superoxide dismutase 2): ISO from CTD PMID:19578012
- Tbx21 (T-box transcription factor 21): IEP PMID:16896914
- Tgfb1 (transforming growth factor, beta 1): treatment, ISO PMID:9008650
- Tjp1 (tight junction protein 1): IEP PMID:18587491
- Tlr4 (toll-like receptor 4): IEP PMID:19347047
- Tnf (tumor necrosis factor): IEP PMID:8125721; ISO PMID:1318867; ISO PMID:15209464; 1 more | disease progression, ISO PMID:11586057 | treatment, IEP PMID:19440225
- Tnfrsf1a (TNF receptor superfamily member 1A): IMP PMID:12824249; ISO PMID:15746567 | treatment, ISO PMID:19440225
- Vip (vasoactive intestinal peptide): IDA PMID:19232006

Further genes annotated to more specific terms (72):
- Ccr1 (C-C motif chemokine receptor 1)
- Cfb (complement factor B)
- Apob (apolipoprotein B)
- Itgb2 (integrin subunit beta 2)
- Cfh (complement factor H)
- Hmox1 (heme oxygenase 1)
- Muc1 (mucin 1, cell surface associated)
- Apoa1 (apolipoprotein A1)
- Serpine1 (serpin family E member 1)
- Fut2 (fucosyltransferase 2)
- Vegfa (vascular endothelial growth factor A)
- Fas (Fas cell surface death receptor)
- Dll4 (delta like canonical Notch ligand 4)
- Stat4 (signal transducer and activator of transcription 4)
- Tlr3 (toll-like receptor 3)
- Irf8 (interferon regulatory factor 8)
- Slc11a1 (solute carrier family 11 member 1)
- Itgam (integrin subunit alpha M)
- Il18r1 (interleukin 18 receptor 1)
- Cd40lg (CD40 ligand)
- Rpe65 (retinoid isomerohydrolase RPE65)
- Ace2 (angiotensin converting enzyme 2)
- Ctla4 (cytotoxic T-lymphocyte-associated protein 4)
- C3 (complement C3)
- Cpb2 (carboxypeptidase B2)
- Tlr2 (toll-like receptor 2)
- Mmp2 (matrix metallopeptidase 2)
- Fcgr3a (Fc gamma receptor 3A)
- Thbd (thrombomodulin)
- Abcb1a (ATP binding cassette subfamily B member 1A)
- Nlrp3 (NLR family, pyrin domain containing 3)
- Nos3 (nitric oxide synthase 3)
- Cd59b (CD59b molecule)
- Ptpn22 (protein tyrosine phosphatase, non-receptor type 22)
- Itga2 (integrin subunit alpha 2)
- Sell (selectin L)
- Mbl2 (mannose binding lectin 2)
- Notch1 (notch receptor 1)
- Adipoq (adiponectin, C1Q and collagen domain containing)
- Erap1 (endoplasmic reticulum aminopeptidase 1)
- Pstpip1 (proline-serine-threonine phosphatase-interacting protein 1)
- Ahr (aryl hydrocarbon receptor)
- Sod1 (superoxide dismutase 1)
- Il1rn (interleukin 1 receptor antagonist)
- Mmp9 (matrix metallopeptidase 9)
- Pon1 (paraoxonase 1)
- Nat2 (N-acetyltransferase 2)
- Vwf (von Willebrand factor)
- Proz (protein Z, vitamin K-dependent plasma glycoprotein)
- Vdr (vitamin D receptor)
- Dhcr7 (7-dehydrocholesterol reductase)
- Ccr2 (C-C motif chemokine receptor 2)
- Mir155 (microRNA 155)
- Mmp1 (matrix metallopeptidase 1)
- Edn1 (endothelin 1)
- Mefv (MEFV innate immunity regulator, pyrin)
- Stat3 (signal transducer and activator of transcription 3)
- Crp (C-reactive protein)
- RT1-M5 (RT1 class Ib, locus M5)
- Col2a1 (collagen type II alpha 1 chain)
- Itgal (integrin subunit alpha L)
- Akr1b1 (aldo-keto reductase family 1 member B1)
- Il4 (interleukin 4)
- Cyp1a1 (cytochrome P450, family 1, subfamily a, polypeptide 1)
- Clec2m (C-type lectin domain family 2, member M)
- Ccl3 (C-C motif chemokine ligand 3)
- Vim (vimentin)
- Ikbkg (inhibitor of nuclear factor kappa B kinase regulatory subunit gamma)
- Cat (catalase)
- Socs1 (suppressor of cytokine signaling 1)
- Cdk6 (cyclin-dependent kinase 6)
- Mir21 (microRNA 21)

Identifier: DOID:13141
Synonyms: uveitides
Parent terms: is a uveal disease
Child terms with annotated genes: autoimmune uveitis (1); Blau syndrome (1); panuveitis (88); Vogt-Koyanagi-Harada disease (7); intermediate uveitis (3); Acute Uveitis (6); Experimental Autoimmune Uveitis (27); Tubulointerstitial Nephritis and Uveitis (5); Chronic Uveitis (2)
